Organism: Homo sapiens
Source: Harmonizome dataset HMDB Metabolites of Enzymes
Set type: metabolite
Association: protein-metabolite associations by manual literature curation
Measurement: association by literature curation

Genes (42):
- ABHD4 (abhydrolase domain containing 4, N-acyl phospholipase B)
- ATP10A (ATPase phospholipid transporting 10A (putative))
- ATP10B (ATPase phospholipid transporting 10B (putative))
- ATP10D (ATPase phospholipid transporting 10D (putative))
- ATP11A (ATPase phospholipid transporting 11A)
- ATP11B (ATPase phospholipid transporting 11B (putative))
- ATP11C (ATPase phospholipid transporting 11C (ATP11C blood group))
- ATP8A1 (ATPase phospholipid transporting 8A1)
- ATP8A2 (ATPase phospholipid transporting 8A2)
- ATP8B1 (ATPase phospholipid transporting 8B1)
- ATP8B2 (ATPase phospholipid transporting 8B2)
- ATP8B3 (ATPase phospholipid transporting 8B3)
- ATP8B4 (ATPase phospholipid transporting 8B4 (putative))
- ATP9A (ATPase phospholipid transporting 9A)
- CEPT1 (choline/ethanolamine phosphotransferase 1)
- NAPEPLD (N-acyl phosphatidylethanolamine phospholipase D)
- PEBP1 (phosphatidylethanolamine binding protein 1)
- PEBP4 (phosphatidylethanolamine binding protein 4)
- PEMT (phosphatidylethanolamine N-methyltransferase)
- PISD (phosphatidylserine decarboxylase)
- PLA2G10 (phospholipase A2 group X)
- PLA2G12B (phospholipase A2 group XIIB)
- PLA2G1B (phospholipase A2 group IB)
- PLA2G2D (phospholipase A2 group IID)
- PLA2G2E (phospholipase A2 group IIE)
- PLA2G2F (phospholipase A2 group IIF)
- PLA2G3 (phospholipase A2 group III)
- PLA2G4A (phospholipase A2 group IVA)
- PLA2G4B (phospholipase A2 group IVB)
- PLA2G5 (phospholipase A2 group V)
- PLA2G6 (phospholipase A2 group VI)
- PLD1 (phospholipase D1)
- PLD2 (phospholipase D2)
- PLD3 (phospholipase D family member 3)
- PLD4 (phospholipase D family member 4)
- PLSCR1 (phospholipid scramblase 1)
- PLSCR2 (phospholipid scramblase 2)
- PLSCR3 (phospholipid scramblase 3)
- PLSCR4 (phospholipid scramblase 4)
- PLSCR5 (phospholipid scramblase family member 5)
- PLTP (phospholipid transfer protein)
- SELENOI (selenoprotein I)

Gene list: PE(14:0/16:0)
Link: http://www.hmdb.ca/metabolites/HMDB08824
